lateral part of r10B
Mus musculus (genes given as human orthologs), Harmonizome dataset Allen Brain Atlas Adult Mouse Brain Tissue Gene Expression Profiles

Set type: tissue
Association: gene-tissue associations by differential expression of gene across tissues
Measurement: gene expression by in situ hybridization

High expression (1300):
LY75, HES2, CCDC47, BACE2, ATP6V0B, MRPL10, PGP, LMLN, EIF5, FANCA, SCAMP3, ATG14, ZBTB40, IRF9, HS6ST1, E4F1, LIPE, AAAS, LTO1, SLC12A8, VNN1, MAP4K4, HMGA1, ARHGEF10L, LIPT2,
SEMA4A, STXBP1, KCNA7, RFT1, FGF20, TCP11L1, CDC42BPB, PRPF8, NRF1, CTH, DNMT3A, IKZF1, RTN2, SLC38A2, DOP1B, OTOG, MRPL19, STIL, CSDE1, GLT1D1, KLHDC2, DIP2B, NME2, LSP1, PKD1L3,
C5orf63, NAPG, COPG2, KBTBD3, SLX4, TMT1A, DYNLT2B, TFRC, HSCB, BRDT, CDC5L, SLC25A3, PSMC6, OPTN, MYPOP, C16orf90, RERE, SLC35B4, MMP19, AQP9, LOC101928991, SLC4A8, KLRG2, MAP1A, TAS2R46,
GPHN, MIMS1, PEBP4, PIH1D1, KATNBL1, PYGO2, GAS1, CYP26B1, ASPN, CD46, CCDC43, MEN1, HECTD2, MYB, PINX1, ZBTB7A, TINAG, ITPR3, BCL2L12, TMEM140, ATP5F1C, PPP2R3C, COPS6, RARA, SLC4A3,
ADCY3, TMC4, ZNF513, LRRN4, PEX11B, TADA3, B4GALNT2, EPS8L3, CNIH1, GJA3, TEK, PSMD6, TAS2R1, CRAT, KCNA10, YWHAZ, AZIN2, ATP6V1E1, ATP5F1A, KLC2, SLC38A12, CAPN3, DENR, ZNF707, SLC12A7,
SPRYD3, SH3BP5L, TPRKB, ABCD4, LAMP1, OLFM4, TMEM43, HLCS, SEMA4C, PLG, C10orf71, SRARP, NFAM1, TBC1D23, CLHC1, ADCY7, TLR5, LYNX1, CENPP, MPP1, CXCR2, MRPL22, BRAT1, TNFRSF11B, PTPN18,
CRADD, MYC, ETV3, WDR74, CTSW, ATP2C2, ODF2L, LIN54, OSCP1, PSMD11, MRPS2, PRSS45P, TULP4, CEP57, GABARAP, SNAP91, IL21, BPIFA3, EEF2, PRSS56, CFAP298, LRRC34, SLC22A15, PHKG1, TSC22D4,
NFX1, NKIRAS2, ZNF502, CYBC1, STAT2, WNT1, MIF, LETMD1, DDR1, VSNL1, APOL6, ATP9B, SNF8, ME3, PARP1, ZNF24, FECH, TBC1D9B, RHOV, TMEM50B, AARS1, RAN, TMED4, SCARB1, EFTUD2,
PRLHR, MRFAP1, COL2A1, FBXO27, PRKN, KCNA2, PPIA, ASAH1, FAM170B, PLCD1, SLC39A6, ANKRD33, PIKFYVE, SZT2, RXFP4, PRRX2, S100A16, ARL4C, DEPDC7, KPNA1, TFAP2D, SLC28A1, VEGFB, CCDC185, CCDC110,
CRISPLD2, BPNT2, HS3ST1, TMEM114, SDHD, LZIC, DHRS13, ZBTB18, PPIP5K2, CCT8, RSRC1, C21orf91, PDPN, TEAD1, PIGX, UNC93A, TTC9, SIAH2, KLHL12, SLC35A5, KANK1, PRSS42P, SLU7, MLXIPL, ZW10,
KCNIP1, RIN2, HERC6, FOXD2, MSH6, INSL5, TARS1, TAAR2, ACAD9, IHO1, CALU, SIGLEC9, NUCB1, SLC38A1, TMUB2, ST3GAL3, YRDC, DMAC2L, APAF1, VCP, JAML, GPCPD1, C3, DAP3, ERAS,
ATRX, AANAT, MTHFD2, CDH7, HELZ, ZBTB1, KLF7, KIFC2, ARID3A, NPDC1, SRPRB, OSGEPL1, SCYL3, CANT1, PTRHD1, PLK1, TCIM, F11, DTX3, WNT8B, STAT1, MRPS12, KRT35, SPOCK2, CCDC83,
APP, SLC11A2, HARS1, MTMR3, PRELID3A, ZNF358, SLC27A2, BSND, PCDHA12, CEP164, HECTD1, EXO5, SPATA20, MROH6, ABCF2, NTF4, CLCN3, PAPLN, PAIP2, LARP6, WDR31, E2F6, SLC27A4, TAF13, GMFB,
WNT2B, RPL13A, KDM5D, EFNA3, TCFL5, ARMCX5, ADD2, SIPA1L2, TAT, HYPK, SLC39A9, JUN, HDLBP, PSMD4, TGFB3, GDI2, TMEM62, AIFM2, ESF1, TROAP, IRX2, EHMT1, SPRR1A, DMP1, LRRIQ4,
CER1, JUNB, FTO, METTL14, AHSG, TRMT11, GPBP1L1, ZNF251, VRTN, BMPR1B, CNDP1, ETAA1, PADI2, CMPK2, SPRR3, H3C8, MTOR, FES, PWWP3B, SNX19, ATXN1, CCNE2, TMEM250, MRPL39, CTLA4,
ZNF275, LOC101928220, LCMT2, CR1L, FKTN, SIT1, SURF1, DTL, BRI3, RASEF, RAD1, ADM, NDUFAF5, MRPS35, GPX5, IRAK1, CALCB, MLLT11, COQ3, GREB1L, PDK3, SLIRP, SELENOV, CASP8, PREP,
SLC9A8, NEB, WDR81, WNT10B, ACTN2, DMBX1, DPYSL2, TTC29, HGH1, NAXE, KRT23, HEMK2, MPHOSPH8, PLA2G4D, FJX1, GLB1L3, CLN8, NUDT15, C2CD2, CCER1, DUT, ADCYAP1R1, BBC3, EIF3D, DNMT3B,
ERCC8, CLINT1, RIC8A, ELAC2, UBE2Q2, PAX9, TREX1, BRD8, TMEM139, COX4I1, PAX4, TPD52L2, RND2, DOK4, GEMIN5, PLEKHB2, ST8SIA4, BPNT1, SMIM20, YARS1, THY1, KIAA2013, SYT13, TMCC2, HOXB6,
MRAP2, DLX5, ACOX2, MED8, ELOVL6, VIP, PRDX5, CTF1, CBX6, PRSS21, ABCC2, FIMP1, SMURF1, CKAP2L, BABAM2, FAM221A, KDM2B, GBA1, FAM170A, ATF3, UTF1, PBRM1, CSK, P2RY10, S100A4,
APLNR, BMP5, MYO1F, HMX3, MLXIP, BEAN1, USP15, ESS2, PFN2, NDUFS8, AGBL1, SNRPB2, CASP8AP2, TGFBR2, NIPA2, KANSL2, TANGO6, MOS, TMEM97, CARHSP1, SLC5A1, PLA2G10, LOC100505478, SYNRG, FNBP1,
CRPPA, USP25, REC8, CDR2, PTPRT, CLCN2, TLR7, SNURF, ZBTB21, SULT4A1, ERMARD, NEK6, COXFA4, SCNM1, FGF19, AIF1, NIT1, SHH, HSF5, KCP, RBBP5, PREB, CDC50A, KPNB1, MED24,
YWHAH, SPATA3, OR52L1, BTF3L4, PPARG, CPN1, CRLF2, CMAS, G2E3, MIA2, ZBTB24, JUND, MMP15, RND1, HDHD3, RBM38, G0S2, CPN2, SLC9A6, GPER1, EPB41L1, VDR, CENPF, CLSPN, ZNRD2,
PALB2, EFR3B, VCPIP1, B4GALT6, TEX55, CXCL16, ZNF408, DIP2A, MGME1, FRMPD1, ADAMTS14, TTC1, UBA3, ULK1, EAF1, UGP2, SIGMAR1, OOSP2, SLC16A6, RPS16, GAB1, ETNK1, RIN3, VTA1, CIMAP1A,
IQSEC1, RCC1L, HPN, UROD, TBX10, ASB11, ATP6V1H, SEPTIN14, USP5, TRAF7, SLC5A6, RCL1, MGMT, MTBP, COMMD9, DDI2, FCAMR, USP14, EVX1, MMEL1, TIE1, CMTM3, RNF168, ZNF48, TIMM22,
RAB11FIP5, MAP3K20, MARCHF10, MMRN2, ANLN, EIF5B, DNAI7, TMED5, PEX11A, OAS1, MSH5, C16orf86, PCYT1B, BDP1, SNAI3, SNAPIN, SDR16C5, PRDM2, GPX7, NPVF, STAT3, APC2, ADGRF1, RARRES1, ZBTB35,
BPIFB1, WDR70, KLHL24, RAP1GDS1, SCAND1, TLR1, APBB1, CDK5RAP1, NFE2L2, LRRC8C, EPGN, UVRAG, SRGAP3, STK11, STX19, SUPT3H, DENND2C, METTL24, KLHL15, SUMO1, PIGK, TTLL12, NEK9, SLC2A3, TMEM59L,
FAM151B, AKTIP, BHMT2, TNFRSF21, PHKG2, AIRE, TMF1, TRIM25, BBS7, CEACAM20, GGT6, IKBKB, GPR108, ACRBP, SNPH, PMP22, CNTN2, HMGXB3, TRMT10A, SPATA7, C6orf118, GATM, SLC25A5, HSF4, PTDSS1,
ABHD14A, HINT3, UIMC1, MBD3L1, ATG4B, DMWD, FOLR2, PTGDR2, BORCS8, GALNT1, CDS2, UBXN11, SOD1, DRAXIN, SEC31A, RWDD3, KLK6, SLC38A4, HLX, RAD17, IL21R, TYW2, GOT1, CLDN11, TFAP2A,
RUSF1, PSMB7, SAMHD1, SEC16B, SGCG, BRSK1, ENTR1, NRCAM, TBX21, REEP5, SHQ1, PDGFD, C12orf71, PPP2R2C, IFT54, HORMAD1, HOXC4, ARHGAP44, ADRM1, CREB3L1, CHM, RTL8C, FRMD4B, ZNF319, KCNJ8,
DEXI, ZSWIM9, MATCAP2, KXD1, RNASEH2B, GPRIN2, KAT5, TTC34, SPDYA, UBE2O, R3HDML, BCL7B, LMOD3, REG3G, MRE11, AKT1S1, RGSL1, CEP170B, NR1H3, BRICD5, NUS1, CEP162, CD80, KCNA1, FAM168B,
ERVFRD-1, RER1, MEA1, INSIG1, MOG, ANO9, COPS5, DENND5A, HDDC3, MMAA, MRPL51, NDUFAF2, MOB4, FOXI2, PLBD2, GATA6, MC3R, SFRP2, RRP12, MSX2, BECN1, CBX2, TLE6, EIF2S2, HMGCLL1,
FAM216B, ENOX2, LOC100132146, KCNA3, SLC7A1, ATXN7L3, CCNA1, MED18, TLR2, TAF1D, MOSPD3, MATN3, DPP9, SPESP1, ZMPSTE24, ADCY10, GTF2H4, ANKRD61, C1QL4, EEA1, TGM5, SNAPC4, ASB5, ZFP41, FZD8,
ABCA7, WNT8A, RTL8B, PSKH1, MR1, MBD3, TESK1, MRPL4, DDIT4, C2CD3, LGALS1, MBP, DHX37, TSLIG1, FAM174A, MCPH1, GALNT15, SH2D1B, ABTB2, RASSF7, SEC24A, CBY2, PIRT, TCF19, TAF1B,
APOA5, STX11, FKBP14, LRRC49, TCEAL6, ETV6, DND1, NOD2, CCDC174, SLC28A2, LAMTOR2, NAALADL1, FUT4, TSHB, CENPL, CASKIN2, EMILIN2, SDR39U1, BTC, TTC39B, RUBCNL, MDK, NFATC2IP, PPM1K, DESI2,
UNC119, TCEANC2, ABHD11, HECW1, WWTR1, VPS35L, GATAD1, SMIM23, MS4A6A, TOP2A, CPTP, LPCAT4, DDAH2, SFRP1, WEE2, STAB2, GFI1B, GNG3, RBP2, ZFTRAF1, ZNF326, LIMS1, NDUFV2, PFKFB1, CLEC14A,
IL15RA, DLX3, MIP, CYP4A11, UTP14A, NOL3, RGS19, SETBP1, NFIC, GPR157, JAG2, TFEC, ZNF750, PLAAT3, PRR14L, TUBB4A, FAM90A1, KIN, SLC41A1, STARD9, SCG3, RANBP1, PLD1, DPM3, MOB3B,
TGIF2LX, MCTS1, GALNT12, NSG1, HACD1, HAO1, SRXN1, SLC22A23, CADPS, SACK1H, TUBB1, CDCA4, LMX1A, FXR1, SLC18A3, UQCRHL, EIF3F, GPATCH2L, BIN3, RNF223, THAP1, IL12RB1, MEPE, ANO10, AOX1,
GNAS, TMPRSS5, CYP2E1, B3GALT5, PTK7, GPN3, BORA, NRG4, SIX1, LILRB3, NFXL1, SFR1, PKIG, CMTM2, NUAK1, GGN, CDK5, LCN10, CCKAR, PLD5, ADORA3, MCM6, HOXA9, CFAP221, LCP2,
RBM6, NCCRP1, FAM209B, CAPNS1, NDUFAF1, FXYD3, TAF12, NFKBIE, CAMSAP3, TBX15, STX12, POLR3A, TTC39A, TULP1, KIF13A, GLYAT, MBD4, GPAT4, SLC3A2, SLC16A10, AGTR1, STN1, SLC25A12, SH2D4B, GSDMD,
SLC39A14, LRP3, METTL26, RBM11, LRRC52, BCAN, BMPR2, SAXO1, PHOSPHO1, NOL7, PTPN22, TAP1, KMT5A, PRKAA1, MTF1, ITGAX, A4GALT, COL11A1, FGB, ARHGEF10, IPO4, RWDD4, NR4A2, TCAF2, WDR5B,
PAPOLA, WARS1, PLK3, ITFG2, CCP110, HADHA, FASTKD2, LAMA1, DKK4, TMCO5A, BACH2, KCTD15, SLC6A16, MYORG, SLC6A14, SRP54, MCM5, SAMD10, AKNA, FAM120B, DNLZ, NACC1, GYG1, KAT8, SLC10A5,
ENTREP1, HMGCS2, RACK1, HSPB6, HSP90AB1, ZNF786, MAD1L1, THADA, PELO, CYP1B1, COLEC12, LY6G6C, TRPV1, MCM3AP, PPP2R1B, ANKRD46, AGAP1, BRCA2, SRP72, HDAC3, HELT, HDAC2, SASS6, IDNK, MGAM,
ACYP2, EVA1A, ADCY9, RIPPLY3, TYW3, PLAA, HUS1, KIF26B, PDLIM2, UCK1, TMEM209, ATP6AP1, FEZ1, BTD, SMIM12, WASHC1, ABT1, PRR32, MTMR4, LRRC15, NR1D1, TLR8, UROS, CAVIN2, EIF4EBP3,
RNF208, DTX1, MAP4K5, ABHD10, MPO, TGFB1I1, DCN, KRT12, STARD4, PPP1R14D, BRWD1, STMN3, GPX2, NAE1, UBD, TJP3, CNGB3, HOXC6, TMEM238, GJB1, SEPHS1, TPI1, OR56A4, GNE, LIN9,
BMAL2, DPF2, PRDM10, GRIPAP1, TSPAN17, REM1, ZNF174, TLCD3A, TAS2R38, RHBDF1, PRPSAP2, CDKL4, SCNN1G, AHNAK2, FNDC4, RGR, ADHFE1, ANKLE1, NAIF1, IL10RA, SETD5, IL20RA, TTLL10, PATL2, VEPH1,
FRS3, NMRAL1, DMRTA1, CCDC66, CXCL3, RSAD2, ELF4, NOC3L, ZNF592, SOX10, KLC1, ADSS2, FBXL5, DENND3, C1orf53, TSC22D1, TEX28, EDEM1, UBE2G2, VANGL2, NUFIP1, CBX8, TM6SF1, OLIG3, ABCB8,
PNLIPRP1, RAI1, PRDM5, HERC4, DBT, PANK4, GLRX3, FOXI1, LMF1, ROMO1, MAEA, MRPL32, TASL, DSTYK, C8orf33, TBC1D5, TRIOBP, WWC2, RBFA, OAZ2, SPNS3, KLHL25, BPIFA1, TRIM56, ANGPTL6,
KAZALD1, YJU2B, QKI, RPS6KA6, CCNT2, PI15, ATP5MC1, TRAPPC1, OR8H1, PLXNB3, PSIP1, PRAM1, MYBBP1A, ASB2, THOP1, AEN, MORC3, SLC7A13, LMO2, FOSL1, PRPH2, KHSRP, HOXC11, ATOSB, ALG5,
KMT2A, ITPRIPL1, JSRP1, PPP6R3, TXNDC8, STRC, LSAMP, ZMIZ1, CMTM4, ZNF579, ALDH1L1, COIL, AWAT1, ZBP1, PTPN9, MPZL3, C2orf42, PPM1G, MOAP1, TMEM160, YIPF6, MYOT, BICDL1, SPACA4, KIRREL2,
KLHL14, GPSM3, DBNL, GIN1, PTPRU, SHROOM4, UBALD1, PAK2, SEZ6L2, SLC20A1, RGS6, PGF, TIMM23, DRC10, CRYAB, C1QBP, DNAJB12, GNAT3, WFIKKN1, MDGA1, LDLR, KAT7, PCDHGB1, SPARCL1, OARD1,
PPP1R7, MBNL3, RAMP2, UFC1, CPAP, VSIG10L, BMAL1, HES7, KRT32, RCBTB2, RBM19, SLC35B2, KCNC3, DCAF8, DNAJC5G, LANCL1, HSPB1, HCN3, SLC23A3, AUH, PFN1, ERI2, GREB1, CPLX1, DPYD,
ATP8B2, IFT70B, GFUS, FASN, CARMIL2, FBXW2, CDCP2, WDR89, PRKD2, SEC23IP, UPF3A, PROX2, BEND3, BEX3, KRT4, AMFR, RPS11, DOCK8, FADS3, NUDT18, NPC1L1, SERPINA3, OLFM2, COL20A1, TSSC4

Low expression (314):
MB21D2, H2BC17, CDC42SE1, NAGPA, KDM3A, MTO1, KRT5, ARHGEF5, RNASE1, SYT17, INHA, SMARCD1, RBM45, GNL2, GIMAP6, SRSF10, KLHL28, FAM220A, LPL, BTBD6, COMMD3, TRAM1L1, RPL22, EFNA1, MED29,
TRIM6, LRPAP1, VPS45, SDHAF2, DERL2, SLITRK5, NOP2, MTARC1, ERLEC1, SPATS2, FKBP1A, ABRAXAS1, ITPRIPL2, MED25, ST14, SLC35G6, HOOK1, ARSB, KLK10, SETD3, TTC23L, SPIRE1, ACAD8, JPH2, AGXT,
KCTD11, RNF141, CHD3, SLC25A23, SDHC, PPP6R1, MAK16, DHRS7B, EPB41L2, SSC5D, LRP1, STAT6, C7, MYADML2, H2AC25, CTU1, ATAD1, HM13, GDPD4, EPHA10, VPS8, RRP7A, ADIPOQ, INO80, GAMT,
WDR83, NME7, TAB3, MACROH2A1, ATF7IP, SUSD1, MOXD1, ARMCX6, MAU2, CNOT7, RIMBP2, ATN1, PDS5B, SHTN1, EXOSC10, CES3, CLPS, MAST3, ZNF250, VAMP7, GPX8, USP4, CBX7, LZTR1, TRIM45,
CHRAC1, ATG13, MTA1, MIF4GD, PSMD14, FLCN, WHR1, PPAT, CD37, PRRT4, LRP6, ST18, TOGARAM2, CXCL12, METTL16, ADGRA2, CCDC89, TMEM132A, ZNF706, APH1B, RGS12, SMAP1, PCDHGA8, IGFBP4, MICOS13,
SSRP1, ELMO2, NUP107, NDUFAF3, ALAS1, DDO, DDX41, AGPAT5, LDB2, GRIN2C, TMEM47, SACK1C, RAC1, NOS2, SPTLC1, LTBP4, TSNAX, ESAM, TACC3, EFHB, SUMO2, PUM2, GRK6, FLAD1, NPEPPS,
SULF2, SNRNP70, ARID4A, CABP5, MMS19, APOH, PABPN1, PLEKHG6, EXT2, RPE, KCTD12, MEGF6, EP400, EDNRA, HNRNPL, ZFAND6, DCLRE1A, CNOT9, AKAP1, DNAJC4, BCL7A, CILK1, PDE4DIP, C3orf70, RBM10,
PRPF6, PSD3, CHPF2, SPATA2, ST8SIA6, PPIL4, MAFF, PCNX1, JAZF1, BPIFB4, EMX2, CDC23, RSPH14, SYDE2, SLC46A3, ANAPC5, NUDT3, KDELR1, TEX56P, LUC7L3, ARIH2, TMEM164, ZNF644, EEF1G, LGR6,
PRDM16, PPARGC1A, SLC26A11, RPP25L, CNFN, MTMR1, METTL25B, ADCY8, APPL2, VPS53, CTSF, SLC16A13, PXDN, RNASE11, F3, CDK17, IQCE, TMEM222, KCNN4, PDZRN4, NAGLU, P4HB, SYBU, REEP3, B3GAT1,
PCDHGB3, NR4A3, ROM1, PLAGL1, NAB1, SPEF1, MFAP3, CLDN19, MAF1, MXD4, HNRNPDL, SLMAP, ARG2, ANKRD42, PCED1B, CAVIN3, PIK3R1, RBM17, COMMD7, SETX, ALDH6A1, SH3RF2, BAZ1B, MAT2B, SFSWAP,
ASGR2, PPP1R26, CPOX, CDK5R2, CLTRN, AVEN, TM4SF5, UBL7, IL38, SIX3, RTN4, H2BC4, SORCS3, CSF3R, REEP2, NGF, ALDH4A1, ABCA8, FUBP1, ATP6V1F, DSN1, KCNJ9, ZNF365, EFNB1, NHLH2,
OLFML3, CDT1, HACL2, C1orf54, PCDHGC3, ACADVL, CCDC125, HCFC2, GPC3, SLC6A3, BBS9, PPA2, RPS3, ACKR5, PSD2, RAPH1, ANKRD23, ATP6V0D1, TYROBP, H4C16, ALCAM, ARK2N, TMEM100, PLEKHG5, ORMDL3,
CLP1, BLNK, NWD1, FAM20B, ZFP57, CLCA1, HNRNPLL, USP24, SDC2, CYBB, OCEL1, FUCA1, SNRNP200, EPM2AIP1
